# rno-miR-153-3p

Organism: Rattus norvegicus
Source: miRDB v6.0
Method: targets predicted by MirTarget, scored from 50 to 100; a score above 80 is most likely real

Predicted targets, score 80 to 90 (77):
Fem1c Capn15 Mitf Sptssb Arf1 Edem1 Crot Septin8 Ankrd29 Rabgap1 Rbak Mfap3l Nav2 Wwp1 Ago1 Sptbn4 Nudt4 Prdm2 Inhbb Cbfb Wdr47 Golga3 Ermp1 Naa50 Fbxl3
Rcor1 Ddit4 Neurod6 Ing2 Rock1 Otud7b Ncam2 Cnn3 Unc5c Crebbp Setd7 Dot1l Gab1 Neurod4 Grip1 Actn4 Nek9 Cap1 Six4 Ttyh3 Hps3 Epha4 Morc3 Ube2k Tm6sf2
Znrf2 Nfatc3 Dmd Me1 Lamc1 9030612E09Rikl Sphk2 Kcnd1 C1h6orf120 Ckap4 Foxd1 Tnrc6b Arhgap8 Efcab7 Gnpda2 Kif20a Irx2 Sigmar1 Kctd9 C1h9orf40 Zbtb2 Zfp438 Fhip1a C2cd2 Ppm1d
Paip1 Plekha3

Predicted targets, score 90 to 100 (38):
- Adam19 (ADAM metallopeptidase domain 19)
- Ahr (aryl hydrocarbon receptor)
- Arl13b (ARF like GTPase 13B)
- Atosa (atos homolog A)
- Cacna1b (calcium voltage-gated channel subunit alpha1 B)
- Dorip1 (dopamine receptor interacting protein 1)
- Dpy19l1 (dpy-19 like C-mannosyltransferase 1)
- Far1 (fatty acyl CoA reductase 1)
- Fbxo33 (F-box protein 33)
- Gatm (glycine amidinotransferase)
- Gfpt2 (glutamine-fructose-6-phosphate transaminase 2)
- Gmcl1 (germ cell-less 1, spermatogenesis associated)
- Gpr158 (G protein-coupled receptor 158)
- Grb2 (growth factor receptor bound protein 2)
- Grip2 (glutamate receptor interacting protein 2)
- Hey2 (hes-related family bHLH transcription factor with YRPW motif 2)
- Htr1f (5-hydroxytryptamine receptor 1F)
- Kdsr (3-ketodihydrosphingosine reductase)
- Klf5 (KLF transcription factor 5)
- Lamp1 (lysosome associated membrane protein 1)
- Mycbp (Myc binding protein)
- Niban2 (niban apoptosis regulator 2)
- Nptn (neuroplastin)
- Rai14 (retinoic acid induced 14)
- Rassf4 (Ras association domain family member 4)
- Robo2 (roundabout guidance receptor 2)
- Rttn (rotatin)
- Slco6b1 (solute carrier organic anion transporter family member 6B1)
- Smarcd2 (SWI/SNF related BAF chromatin remodeling complex subunit D2)
- Sorl1 (sortilin related receptor 1)
- Tagln3 (transgelin 3)
- Tbc1d19 (TBC1 domain family, member 19)
- Tesk2 (testis associated actin remodelling kinase 2)
- Tpcn1 (two pore segment channel 1)
- Utrn (utrophin)
- Yipf2 (Yip1 domain family, member 2)
- Zdhhc1 (zDHHC palmitoyltransferase 1)
- Zfyve9 (zinc finger FYVE-type containing 9)

Transcript models since retired from RefSeq, score 80 or more (1):
- NM_001106635
